Organism: Bos taurus
Source: Gene Ontology annotations
Aspect: molecular function
Evidence codes: IBA biological aspect of ancestor; IEA electronic annotation

Genes annotated directly (1):
- PIPOX: enables, IEA; IBA

GO term: L-pipecolate oxidase activity
Catalysis of the reaction: L-pipecolate + O2 = 2,3,4,5-tetrahydropyridine-2-carboxylate + H2O2 + H+. Delta1-piperideine-6-carboxylate is also known as 2,3,4,5-tetrahydropyridine-2-carboxylate.
Identifier: GO:0050031
Parent terms: is a oxidoreductase activity, acting on the CH-NH group of donors, oxygen as acceptor
